Organism: Gallus gallus
Source: Gene Ontology annotations
Aspect: molecular function
Evidence codes: IEA electronic annotation

Genes annotated directly: enables, IEA (6):
- ATP8B2 (ATPase phospholipid transporting 8B2)
- ATP10A (ATPase phospholipid transporting 10A (putative))
- ATP8B1 (ATPase phospholipid transporting 8B1)
- ABCA3 (ATP binding cassette subfamily A member 3)
- ATP10B (ATPase phospholipid transporting 10B (putative))
- ATP8B4 (ATPase phospholipid transporting 8B4 (putative))

GO term: phosphatidylcholine flippase activity
Catalysis of the movement of phosphatidylcholine from the exoplasmic to the cytosolic leaflet of a membrane, using energy from the hydrolysis of ATP.
Identifier: GO:0140345
Synonyms: phosphatidylcholine flippase activity (exoplasmic to cytosolic leaflet)
Parent terms: is a phosphatidylcholine intramembrane carrier activity; is a glycerophospholipid flippase activity
